# PMC5848610-supp Gr.228809.117 Supplemental Table S4.xlsx-Table S4A-Supplemental Table S4A Differentially Expressed Genes Upon ZFX Knock Down In C42B

Organism: Homo sapiens
Source: Enrichr library Rummagene signatures
Set type: gene sets mined from supplementary tables of open-access papers
Resource: https://rummagene.com/

Labelled down (664):
ABCA1, ABCA9, ABCC2, ABCC5, ABCG2, ABLIM3, ABTB1, ACAD8, ACER2, ACSL5, ACSM1, ADAM32, ADAMTS17, ADAT2, ADCY5, ADD3, ADGRF4, ADORA2A, ADPRM, ADSS1, AGBL3, AGT, AHRR, AKR1B1, AKR1B10,
AKR1B15, AKR1C1, AKR1C2, AKR1C3, AKR1C4, ALDH8A1, AMIGO2, AMPD3, AMY1A, AMY1B, AMY1C, AMY2A, AMY2B, ANGPT2, ANKRD1, ANKRD29, AOC2, AOC3, AP5Z1, APOA5, APOF, ARG2, ARHGAP29, ARHGEF3, ARID3A,
ARRDC3, ASL, ATF3, ATOSA, ATOSB, ATP8A1, ATP8B3, ATXN1, AVIL, B9D2, BACE2, BAMBI, BCAS1, BCL2L15, BCO2, BDH2, BEST1, BFSP1, BICDL1, BICDL2, BIRC3, BLNK, BMERB1, BNIPL, BTBD16,
BTD, BTNL9, C1QTNF9, C1QTNF9B, C1S, CABP4, CABYR, CACFD1, CALCOCO1, CAMK1D, CASQ1, CATSPERB, CC2D2A, CCDC146, CCDC28A, CCDC83, CCDC91, CCK, CCL20, CCL5, CCND1, CD300C, CD33, CD55, CDKL2,
CDKN1A, CDKN2A, CDKN2B, CDRT4, CECR2, CEMIP2, CFAP70, CHAC1, CHN1, CHST11, CHST2, CLEC18A, CLEC18B, CLEC18C, CLIP4, CLP1, CLYBL, CNN3, CNTNAP4, COL16A1, COLEC12, COLQ, COQ10B, CORIN, CORO7,
CPEB2, CPEB3, CPM, CREB5, CREBRF, CRYAB, CRYM, CTSA, CTSK, CTSO, CUBN, CXCL10, CXCR5, CYB561D1, CYP1A1, CYP1A2, CYP2E1, CYP2S1, CYSTM1, DCAF13, DCAF4, DCAF4L1, DCAF4L2, DDIT3, DDR2,
DEPP1, DEPTOR, DHRS3, DIO3, DIPK2B, DISC1, DNAH6, DNAH7, DNAJB9, DNAJC12, DNAJC28, DOCK4, DTNA, DTX3, DUSP1, DUSP10, DYNLRB2, EDARADD, EDEM3, EDN1, EFNB3, EID3, ELF3, ENC1, ENO4,
ENPP3, EOMES, ETNPPL, FABP6, FAM171B, FAM20A, FAM217B, FAM227B, FAM229B, FBN1, FBXO32, FBXO8, FBXW10, FBXW10B, FCRLB, FDFT1, FGD3, FGF11, FGF13, FGF18, FHIT, FIG4, FLVCR2, FMO2, FMO4,
FMO5, FOS, FOSL2, FOXD4, FOXD4L1, FOXD4L3, FOXD4L4, FOXD4L5, FOXD4L6, FRK, FTH1, FTL, FXYD3, G6PD, GAB2, GAB4, GABARAP, GABARAPL1, GABARAPL3, GADD45A, GALNT4, GAN, GARIN1B, GBP1, GBP2,
GBP3, GCM1, GDF15, GJB1, GJB2, GLMP, GLYCTK, GMCL1, GMCL2, GPD1, GPNMB, GPR137B, GPR68, GPRC5A, GRAMD1C, GRB14, GRIK2, GSN, GSTA1, GSTA2, GSTA3, GSTA5, GTF2B, GUCA1B, H1-4,
H2AC18, H2AC19, H2BC5, H4C1, H4C11, H4C12, H4C13, H4C14, H4C15, H4C16, H4C2, H4C3, H4C4, H4C5, H4C6, H4C8, H4C9, HBA1, HBA2, HBP1, HEATR9, HEPH, HLA-DMA, HLA-DQB1, HLA-DQB2,
HMGCS1, HMGCS2, HMOX1, HOXA1, HPSE2, HSD17B11, HSD17B14, HSPB8, HTR2C, IFI27, IFI27L1, IFI27L2, IFIT1, IFIT1B, IFIT2, IFIT3, IGBP1, IGBP1C, IGFBP3, IKBKE, IKZF2, IL12RB2, IL20RB, IL9R, IMPG2,
INO80C, IPCEF1, IQUB, IRAK2, IRF1, IRF7, ITGA1, ITGA3, ITPR1, IYD, JAM2, JARID2, JUN, KCNE4, KCNJ14, KCNN1, KCNN2, KDM1B, KDM5B, KDM8, KLF7, KLHL24, KLHL28, KRT6A, KRT6B,
KRT6C, KRT75, LAMB3, LAMC2, LATS2, LGALS8, LIG4, LIPH, LIPT1, LMO7, LPCAT2, LPXN, LRIT3, LRP4, LRRC39, LRRIQ1, LRRN3, LRTM3, LSMEM1, LYG1, LYPD3, MAFF, MAGEC2, MAP1B, MAP1LC3B,
MAP1LC3B2, MAPT, MB21D2, MBOAT4, MDH1B, ME1, MED12L, MEF2C, MIP, MKRN2OS, MMP12, MMP13, MOSPD2, MPZ, MSMO1, MSTN, MTHFR, MUC5AC, MUC5B, MUC6, MXI1, N4BP2L1, NABP1, NAP1L2, NAT1,
NAT2, NATD1, NCEH1, NCKAP5, NCKAP5L, NEB, NECTIN4, NEFL, NEU1, NEURL3, NFIL3, NLRC4, NME1-NME2, NME2, NME2P1, NMNAT2, NNAT, NNMT, NOS3, NPAS1, NPC1, NPY1R, NQO1, NR1D1, NR1D2,
NR6A1, NSF, NSUN3, OAS1, OASL, OPTN, ORAI3, OSGIN1, OTUB2, OVGP1, OXSM, P4HA3, PAK1, PAPSS2, PARD3, PARP6, PATE3, PBXIP1, PDE4C, PDK4, PDZK1, PDZK1P1, PEAR1, PELI2, PEX11B,
PEX7, PFKFB2, PGM2L1, PGM5, PGPEP1, PHEX, PHKG1, PHOSPHO1, PIK3IP1, PIN4, PIP, PIP4K2C, PKHD1L1, PLA2G4C, PLAC8L1, PLCG2, PLEKHB2, PLK2, PLXNA2, PNRC1, POC1B-GALNT4, POGLUT3, PPAN, PPAN-P2RY11, PPP1R15A,
PPP2R5B, PPP3R2, PRDX1, PRICKLE2, PRKCH, PRKG2, PRKN, PTGDR2, PTGR1, PTPRB, PUS10, PYCARD, RAB30, RAB40A, RAB40AL, RAB40B, RAB4B, RAET1E, RAET1G, RAET1L, RANBP6, RASD1, RCAN2, RDH11, RELB,
RHEBL1, RIGI, RINL, RIPK4, RIPOR3, RMDN2, RNF144B, RPL10L, RPP40, RPS29, RSPH1, RSPH10B, RSPH10B2, RSPO1, SACK1G, SAMD12, SAT1, SAXO2, SCARF1, SDC4, SEMA6A, SEMA7A, SERINC1, SERPINB8, SERTAD1,
SGK1, SGPL1, SH3BGRL2, SHLD1, SIGLEC6, SIPA1L2, SLC13A3, SLC1A3, SLC22A14, SLC25A16, SLC25A18, SLC25A48, SLC2A12, SLC2A4, SLC30A1, SLC30A2, SLC38A2, SLC38A7, SLC38A9, SLC3A2, SLC45A2, SLC45A4, SLC4A10, SLC5A1, SLC5A11,
SLC6A9, SLC7A11, SLC8A2, SLC9A9, SMPDL3B, SP100, SP110, SP140, SP140L, SPARCL1, SPATA1, SPATA6L, SPDYA, SPIB, SPOCK2, SQSTM1, SRPK3, ST3GAL1, STRC, STRCP1, STX19, SUSD4, SV2C, SYT1, SYT17,
SYTL4, TAF13, TAPBPL, TBC1D13, TBC1D4, TBKBP1, TBX10, TBX15, TCIM, TCP10L, TCP11L2, TECTA, TENT5A, TESK2, TFB2M, TFCP2L1, TIAM2, TLE4, TMC4, TMCC3, TMEM102, TMEM154, TMEM220, TMEM236, TMEM266,
TMEM40, TMEM59L, TMEM81, TMEM88, TMEM91, TMEM92, TMPRSS11E, TMPRSS13, TMPRSS2, TMSB4X, TNFAIP3, TNFRSF10A, TNFRSF10B, TNFRSF10C, TNFRSF10D, TNFRSF12A, TNFSF15, TNIK, TOM1, TOMM7, TP53INP1, TP53INP2, TPBG, TPM2, TPTE,
TPTE2, TRANK1, TRAPPC14, TRIB1, TRIM6, TRPS1, TSC22D1, TSHZ2, TSPEAR, TSPYL2, TTC1, TTC23L, TTLL1, TXK, TXNIP, TXNRD1, TYW1, TYW1B, UCN, UGT1A1, UGT1A10, UGT1A6, UGT1A7, UGT1A8, UGT1A9,
UGT2B10, UGT2B11, UGT2B15, UGT2B17, UGT2B28, UGT2B4, UGT2B7, UNC79, UPB1, VAMP5, VANGL2, VIM, VPS50, VSTM2A, VWA5A, WDR37, WFIKKN1, XDH, YBEY, YPEL2, ZBBX, ZEB1, ZFAND2B, ZFYVE1, ZFYVE26,
ZGLP1, ZNF274, ZNF277, ZNF365, ZNF418, ZNF486, ZNF506, ZNF516, ZNF585A, ZNF585B, ZNF641, ZNF679, ZNF722, ZNF735

Study: PMC5848610
